# LCOR (ligand dependent nuclear receptor corepressor)

Organism: Homo sapiens
Source: ChEA3 tissue library, fibroblast
Content: genes co-expressed with the factor in samples of this tissue

Co-expressed genes (300):
REL, KIAA1328, NOPCHAP1, FRK, BLOC1S6, ORC4, NEDD4, INTU, CCDC125, PHC3, RC3H1, FSIP2, KPNA5, ADAMTSL3, FTO, HAPSTR1, ASB3, EYS, FAM228B, MIPOL1, RP11-153M7.3, TBC1D8B, SMAD2, KYNU, TIGD1,
TMEM45A, DST, MORC4, FAM241A, TNRC6B, SFT2D2, CFAP69, TMEM212, UNC80, PCDHA4, TMEM182, KMT2C, ATP10B, GLIPR1L2, GADL1, RGPD5, KLRD1, PARP15, ASTN2, RPAP2, ODF2L, FRYL, HELZ, PGM5P2, ZBTB37,
SMG1P1, SULT1B1, ATP9B, NAV3, TOR1AIP2, SMG1, HERC2P5, CYSLTR1, HERC2P8, TAOK1, HELB, HTN1, GPATCH2L, AGO3, ZNF562, PTBP2, MYLK3, HLA-DQA1, STK33, OPHN1, ZNF451, FAM47E, WDPCP, KCNB1, RAB21,
CYP3A5, MYORG, RICTOR, L2HGDH, C4BPB, CFAP54, CCDC122, KMT2A, MBD5, TPH2, C4orf36, RPS6KA5, TET2, BRWD1, FNIP1, AL023806.1, ERVW-1, STARD8, MGA, AAK1, MED13, MKLN1, ACOT11, AC008072.1, COL28A1,
AKR1B15, ZNF471, RP11-307A17.2, REXO1L1P, MDM4, LDHAL6CP, LRIG2, MGAT4C, CEP350, PRRG4, IKZF3, ZC3H11D, ZBTB20, CPEB4, NF1, ZNF506, RDH16, NOL9, FAM221A, PPP6R3, CFAP97D1, CNOT2, ZC3H6, INO80C, AFG2A,
TSC22D2, GYG2P1, RP5-1000K24.2, RP11-10O17.1, PDE6A, ADGRG2, ETF1P2, ZNF674, ZNF891, NAIP, HTRA4, CYB5R4, AP002962.1, B4GALNT2, EPB41L4A, GNRHR2, SRSF6, SBNO1, MTO1, INO80D, SERPINA10, EFHC1, CCDC144A, SLFN12L, ZNF587,
ATXN7, XKR9, GOSR1, CSNK1A1, KLHL33, TRA2A, ZNF793, TULP4, TMEM33, RP11-646I6.3, BAZ2B, ARHGAP15, ATRX, C2orf81, KANSL1, LCLAT1, RALGAPA1, ZNF519, VCPIP1, ZBTB25, TBC1D32, FRRS1L, RP11-9J18.1, ANKRD36BP2, UBN2,
TCF4, AC156455.2, CFLAR, DOCK5, ATAD2B, BIRC6, GSG1, RP11-536C10.3, ASH1L, EPC1, ALG10B, POMK, HDAC9, CHD2, RGPD6, POU2AF1, EIF4E, CNKSR3, HERC4, AP000769.1, CHST6, SRGAP3, CCDC144BP, DGKB, XRCC2,
SPATA6L, ELK4, VMP1, METTL21A, GPR157, CFAP107, MCF2L2, DDHD1, ZNF445, DPY19L2P2, LIN7C, MAB21L3, NFAT5, ACSM2A, PCDHGA8, IYD, TMEM41B, TCAF2, ZNF662, YAF2, ZNF207, SHPRH, NHLRC2, AKAP9, ZDHHC15,
MIER1, TAF8, CA5A, ZSCAN30, ZNG1E, ZNF280D, ANKRD17, C15orf40, ZNF91, AEBP2, ARID2, SLC14A2, ARK2N, ZNF665, CDC42SE2, TNFRSF9, DCAF16, PRRC2C, BICC1, ZNF264, FBXW7, RIMS2, MTRFR, SMG1P3, KIR3DX1,
ANKRD12, CTCFL, AC017081.1, AC017081.3, NIBAN3, RASSF6, RGPD8, ZNF557, LINC02898, SLF2, USF3, RP11-484L7.2, SCAND2P, PDZD8, CEACAM22P, ZNF570, DNTTIP2, WHAMMP3, NOCT, HOOK3, APC, RP11-437B10.1, ABCA13, FAM227A, ZFX,
ZNF527, HERC2P9, MAPKAPK5, SLC60A2, CYP46A1, C6orf62, NKTR, TSPYL1, SAR1B, GOLGA2P5, ABI2, CHD9, AXL, CNOT9, DNAJC3, NLRP12, RRN3P1, ZKSCAN3, TLK1, RP11-74M13.4, ZNF675, NFKBIZ, ERBIN, ZNF8, DICER1
